Organism: Aspergillus nidulans FGSC A4
Source: Gene Ontology annotations
Aspect: biological process
Evidence codes: IBA biological aspect of ancestor; IEA electronic annotation; IMP mutant phenotype

Genes annotated directly (8):
- bimG: involved in, IBA; IEA | acts upstream of or within, IMP PMID:2544297
- nimA: involved in, IBA; IEA | acts upstream of or within, IMP PMID:6339527
- ANIA_00253 (DNA topoisomerase 1): involved in, IBA; IEA
- spc25: involved in, IBA; IEA
- plkA (protein plkA): acts upstream of or within, IMP PMID:15659171
- sudA: involved in, IEA | acts upstream of or within, IMP PMID:8849887
- ANIA_10635 (chromatin-binding protein CTF4): acts upstream of or within, IMP PMID:7489714
- ANIA_02886 (protein katA): involved in, IBA | acts upstream of or within, IMP PMID:21392133

Genes annotated directly: involved in, IEA (4):
ANIA_03187, ANIA_04360, ANIA_10822, cdcA

Genes annotated directly: involved in, IBA (9):
ANIA_10088, ANIA_10643, ANIA_02927, spc24, ANIA_09302, nudE, ANIA_00276, ANIA_01977, ANIA_00715

Further genes annotated to more specific terms (63):
ANIA_05516, ANIA_03451, ANIA_03446, ANIA_00326, hhtA, tvp38, ANIA_02128, ANIA_04961, ANIA_05873, nuf2, ANIA_01398, ANIA_00143, ANIA_05406, ANIA_00696, bimC, ANIA_03710, ANIA_09467, ANIA_05403, ANIA_03619, ANIA_02176, ANIA_08056, ANIA_00960, ndc80, ANIA_04867, bimB,
kipB, ANIA_00162, ANIA_04265, ANIA_08120, ANIA_01005, ANIA_05221, ANIA_06187, ANIA_02768, eb1, ANIA_02686, smc4, AN1361, ANIA_01545, ANIA_07048, ANIA_01026, ANIA_03724, ANIA_11344, ANIA_06600, ANIA_04612, ANIA_06554, alpA, ANIA_04996, mipA, benA, klpA,
tubC, ANIA_05899, ANIA_08719, ANIA_10225, ANIA_03450, stu1, ANIA_09435, ANIA_04085, ANIA_05115, ANIA_04804, ANIA_05815, ANIA_10137, ANIA_07578

GO term: chromosome segregation
The process in which genetic material, in the form of chromosomes, is organized into specific structures and then physically separated and apportioned to two or more sets. In eukaryotes, chromosome segregation begins with the condensation of chromosomes, includes chromosome separation, and ends when chromosomes have completed movement to the spindle poles.
Identifier: GO:0007059
Synonyms: chromosome division
Parent terms: is a cell cycle process
Child terms with annotated genes: spindle assembly (18); chromosome separation (2); nuclear chromosome segregation (63)
